Disease: amyotrophic lateral sclerosis type 1
Species: Rattus norvegicus
Database: Rat Genome Database disease ontology annotations
Description: An amyotrophic lateral sclerosis that has material basis in mutation in the SOD1 gene on chromosome 21. The most common type of familial ALS.
Identifier: DOID:0060193
Synonyms: ALS1; amyotrophic lateral sclerosis 1; FALS
Parent terms: is a autosomal dominant disease; is a autosomal recessive disease; is a amyotrophic lateral sclerosis
Evidence codes: ISO sequence orthology; ISS sequence or structural similarity

Genes annotated directly (58):
- Bcl2l1 (Bcl2-like 1): ISO from CTD PMID:11796754
- Bsg (basigin): ISO from CTD PMID:11796754
- Calb2 (calbindin 2): ISO from CTD PMID:11796754
- Casp1 (caspase 1): ISO from CTD PMID:11796754
- Cd68 (Cd68 molecule): ISO from CTD PMID:11796754
- Cd7 (Cd7 molecule): ISO from CTD PMID:11796754
- Clu (clusterin): ISO from CTD PMID:11796754
- Cntf (ciliary neurotrophic factor): ISO from CTD PMID:11951178
- Crebbp (CREB binding lysine acetyltransferase): ISO from CTD PMID:11796754
- Cst3 (cystatin C): ISO from CTD PMID:11796754
- Ctsd (cathepsin D): ISO from CTD PMID:11796754
- Dbx1 (developing brain homeobox 1): ISO from CTD PMID:11796754
- Dctn1 (dynactin subunit 1): ISO from CTD; ISO from OMIM; ISO from ClinVar PMID:12062019; 1 more
- Fgf6 (fibroblast growth factor 6): ISO from CTD PMID:11796754
- Fmo1 (flavin containing dimethylaniline monoxygenase 1): ISO from CTD PMID:17127561
- Folh1 (folate hydrolase 1): treatment, ISO PMID:12876198
- Fos (Fos proto-oncogene, AP-1 transcription factor subunit): ISO from CTD PMID:11796754
- Gabra1 (gamma-aminobutyric acid type A receptor subunit alpha 1): ISO from CTD PMID:11796754
- Gbx2 (gastrulation brain homeobox 2): ISO from CTD PMID:11796754
- Gdi1 (GDP dissociation inhibitor 1): ISO from CTD PMID:11796754
- Gfap (glial fibrillary acidic protein): ISO from CTD PMID:11796754
- Gria3 (glutamate ionotropic receptor AMPA type subunit 3): ISO from CTD PMID:15264227
- Gsx2 (GS homeobox 2): ISO from CTD PMID:11796754
- Hsf1 (heat shock transcription factor 1): ISO from CTD PMID:24256636
- Ina (internexin neuronal intermediate filament protein, alpha): ISO from CTD PMID:11796754
- Jak3 (Janus kinase 3): ISO from CTD PMID:11796754
- Jund (JunD proto-oncogene, AP-1 transcription factor subunit): ISO from CTD PMID:11796754
- Kif1a (kinesin family member 1A): ISO from ClinVar PMID:25741868
- Kif3c (kinesin family member 3C): ISO from CTD PMID:11796754
- Kif5a (kinesin family member 5A): ISO PMID:23006449
- Kif5c (kinesin family member 5C): ISO PMID:23006449
- Lat (linker for activation of T cells): ISO from CTD PMID:11796754
- Ldlr (low density lipoprotein receptor): ISO from CTD PMID:11796754
- Mt1a (metallothionein 1a): ISO from CTD PMID:24163136
- Nefh (neurofilament heavy chain): ISO from CTD; ISO from OMIM; ISO from ClinVar PMID:17576681; 1 more
- Nek1 (NIMA-related kinase 1): ISO from ClinVar PMID:25741868
- Otog (otogelin): ISO from CTD PMID:11796754
- Pdgfa (platelet derived growth factor subunit A): ISO from CTD PMID:11796754
- Penk (proenkephalin): ISO from CTD PMID:11796754
- Pon1 (paraoxonase 1): ISO from CTD PMID:17204329
- Prph (peripherin): ISO from CTD; ISO from ClinVar PMID:15446584 | susceptibility, ISO from OMIM
- Rxra (retinoid X receptor alpha): ISO from CTD PMID:11796754
- Selplg (selectin P ligand): ISO from CTD PMID:11796754
- Serpina3n (serpin family A member 3N): ISO from CTD PMID:11796754
- Shc1 (SHC adaptor protein 1): ISO from CTD PMID:11796754
- Six2 (SIX homeobox 2): ISO from CTD PMID:11796754
- Snai1 (snail family transcriptional repressor 1): ISO from CTD PMID:11796754
- Sod1 (superoxide dismutase 1): ISO from OMIM; ISO from ClinVar PMID:10321246; ISO from CTD PMID:10764647; 8 more
- Tardbp (TAR DNA binding protein): ISO from ClinVar PMID:19411082; ISO from CTD PMID:24477737
- Tiam1 (TIAM Rac1 associated GEF 1): ISO from CTD PMID:11796754
- Tle3 (TLE family member 3, transcriptional corepressor): ISO from CTD PMID:11796754
- Tmsb4x (thymosin beta 4, X-linked): ISO from CTD PMID:11796754
- Tnf (tumor necrosis factor): ISO from CTD PMID:11796754
- Unc13a (unc-13 homolog A): ISO from ClinVar PMID:25741868
- Vapb (VAMP associated protein B and C): ISO from ClinVar
- Vim (vimentin): ISO from CTD PMID:11796754
- Wnt7a (Wnt family member 7A): ISO from CTD PMID:11796754
- Xiap (X-linked inhibitor of apoptosis): ISO from CTD PMID:11796754

Genes annotated directly: ISS from MouseDO (4):
Sncg, Sod2, Vegfa, Vps54
